Organism: Homo sapiens
Source: ChEA3 tissue library, breast
Content: genes co-expressed with the factor in samples of this tissue

Co-expressed genes (300):
SPOPL TOP2B SCAF8 ZDHHC20 HECTD1 MAP4K3 ZNF510 MATR3 ERCC6L2 MED13 PPP6R3 ARHGAP12 MIB1 STAG1 DDX6 ZBTB41 PDIK1L ZFP62 NRIP1 ZNF12 CREB1 SF3B1 PDS5A ZC3H11A MAP3K2
ZMYM2 NBN ZMYND11 ZNF148 RBM12B SIKE1 BIRC6 CAND1 ZNF572 EPB41L5 STAM2 UBR3 SOCS4 ZNF322 DICER1 ALMS1 TLK2 MARCHF7 ZNF254 ZBED6 OXR1 MIER3 ATAD2B RANBP2 RLIM
ZNF627 DMXL2 CHD6 PTBP3 RBAK DHX40 ZNF484 BCLAF1 ZNF680 ZNF24 PPP4R2 SLC25A24 BRIP1 ARPP19 FEM1B CSDE1 APPBP2 FAM199X NRAS PPP1R15B DMXL1 LMBR1 ATG2B ZBTB1 PLEKHF2
DPY19L4 CCNT2 NSD1 SIX4 ZBTB6 SNX4 EIF4B SACK1B PRELID3B RPRD1A CMTR2 PRKAR1A RPS6KB1 ZNF217 EPS15 PLCG2 SETX ZNF845 INPP4B CEP192 SP1 CEP350 INTS2 ANKRD18EP ZZZ3
USP37 ZBTB33 BAG5 DNAJC13 ZFP1 WAPL RBM27 BRWD1 ZNF146 CCDC117 BAGE2 XRCC5 ANKIB1 TOPBP1 RIF1 FBXO34 TRPM7 RPE PHF3 PPM1A RNF169 ARL5A BRCA2 TRIM37 ZNF138
HAPSTR1 CPNE3 MOB1A FAM171B AP1AR COG3 ARL5B AFTPH USP34 CLTC TBK1 TRIP12 LRBA GAPVD1 DHX9 LTN1 AGGF1 ASB7 MAP10 XPO1 FBXW11 NUCKS1 B3GALNT1 RNF139 MGA
PANK3 ARID2 TRIQK PTPN4 TBC1D5 ZNF443 SRSF1 FANCM USP32 RAB22A ATF2 SPIN1 STARD7 CCNT1 C3orf38 PGGT1B FHIP2A ZNF460 SMARCA5 ZNF184 ELK4 SENP6 DCP2 SPICE1 GPD2
WDR33 VMA21 TMED8 DOCK1 HLTF PPM1B XPO4 NMD3 SPAST ARHGAP5 MTMR4 PIK3R4 PDS5B HIPK1 FUBP1 PSPC1 KLHL11 ATMIN TRUB1 AP4E1 AZIN1 H1-3 TOGARAM1 GNA13 ADAMTS19
SETD3 H1-5 UBR5 EXOC6 FNIP1 HMGN1 KDM5B TADA1 CHD8 SRBD1 ZNF75D ZFX PARG CPSF6 SPTSSB MREG DYRK2 NCOA3 HELZ RC3H2 ZNF252P LRRC58 RALGAPA1 UBE4A ATR
DCDC2 ZBTB10 AP1G1 ZNF654 WDFY3 H2AC20 ERBIN XRN2 HEATR6 STYX MAP3K7 GFRA1 KMT5B AQR ATXN7 CRNKL1 ACBD5 H3C8 FAM185A SLC44A1 IDE HACD3 NET1 OSGIN2 PUM2
OTUD6B PPM1D H4C5 MSH6 SMG8 CCSER1 ICE1 AKAP11 ZNF227 XIAP RANBP17 ZBTB24 EPC2 CLOCK ARFIP1 ZMYM4 SUCO DNAJB14 ARFGEF2 HNRNPLL ZNF260 SLC38A1 ISOC1 ECPAS ATP9A
CAMSAP1 ACAP2 PEX13 RP11-556O9.4 FAM106DP DMRTA1 STX6 SMIM14 GTF2A1 ZNF140 FAM91A1 ATP6V1A KLHL28 SLC35F5 RP11-382A20.3 ZBTB37 SLF2 RBM12 TWF1 ABHD2 MYO5C H3C7 RMP64 GTF2I ZFYVE16

Transcription factor: SP3 (Sp3 transcription factor)
